Gene set: bradyzoite
Species: Homo sapiens
Database: Harmonizome dataset TISSUES Text-mining Tissue Protein Expression Evidence Scores
Description: A small, comma-shaped form of Toxoplasma gondii, found in clusters enclosed by an irregular wall (pseudocyst) in the tissues, chiefly muscles and the brain, in chronic (latent) toxoplasmosis; considered to be the slow-growing form. (BRENDA Tissue and Enzyme Source Ontology, BTO_0002342)
Set type: tissue
Association: protein-tissue associations from automated text-mining of biomedical literature
Measurement: association by text-mining

Genes (73):
- BAG1 (BAG cochaperone 1)
- BAG5 (BAG cochaperone 5)
- GPAT3 (glycerol-3-phosphate acyltransferase 3)
- ENO1 (enolase 1)
- SRCAP (Snf2 related CREBBP activator protein)
- CST1 (cystatin SN)
- DERA (deoxyribose-phosphate aldolase)
- ZFP1 (ZFP1 zinc finger protein)
- PUS1 (pseudouridine synthase 1)
- CACTIN (cactin, spliceosome C complex subunit)
- HSPA4 (heat shock protein family A (Hsp70) member 4)
- LDHA (lactate dehydrogenase A)
- GLYATL1 (glycine-N-acyltransferase like 1)
- HSPD1 (heat shock protein family D (Hsp60) member 1)
- ENO2 (enolase 2)
- TSPYL2 (TSPY like 2)
- TGM6 (transglutaminase 6)
- METAP1 (methionyl aminopeptidase 1)
- GALNT12 (polypeptide N-acetylgalactosaminyltransferase 12)
- H1-2 (H1.2 linker histone, cluster member)
- CD79A (CD79a molecule)
- H2AC20 (H2A clustered histone 20)
- H2AC18 (H2A clustered histone 18)
- H2AC19 (H2A clustered histone 19)
- TPR (translocated promoter region, nuclear basket protein)
- HDAC3 (histone deacetylase 3)
- ABCE1 (ATP binding cassette subfamily E member 1)
- RBM17 (RNA binding motif protein 17)
- UPRT (uracil phosphoribosyltransferase homolog)
- BCL2A1 (BCL2 related protein A1)
- P4HB (prolyl 4-hydroxylase subunit beta)
- ASPM (assembly factor for spindle microtubules)
- METAP2 (methionyl aminopeptidase 2)
- PALLD (palladin, cytoskeletal associated protein)
- CHMP2A (charged multivesicular body protein 2A)
- VAV2 (vav guanine nucleotide exchange factor 2)
- EIF2S1 (eukaryotic translation initiation factor 2 subunit alpha)
- PKLR (pyruvate kinase L/R)
- RAE1 (ribonucleic acid export 1)
- MERTK (MER proto-oncogene, tyrosine kinase)
- SLK (STE20 like kinase)
- ACOT7 (acyl-CoA thioesterase 7)
- GPI (glucose-6-phosphate isomerase)
- HSP90AA1 (heat shock protein 90 alpha family class A member 1)
- PKM (pyruvate kinase M1/2)
- HEXD (hexosaminidase D)
- GLB1 (galactosidase beta 1)
- CD4 (CD4 molecule)
- IDH2 (isocitrate dehydrogenase (NADP(+)) 2)
- SLC3A1 (solute carrier family 3 member 1)
- GAPDH (glyceraldehyde-3-phosphate dehydrogenase)
- FDFT1 (farnesyl-diphosphate farnesyltransferase 1)
- DHX9 (DExH-box helicase 9)
- SACS (sacsin molecular chaperone)
- H2AX (H2A.X variant histone)
- DNAJB1 (DnaJ heat shock protein family (Hsp40) member B1)
- PFKM (phosphofructokinase, muscle)
- CENPV (centromere protein V)
- RACK1 (receptor for activated C kinase 1)
- CD99 (CD99 molecule (Xg blood group))
- DNAH8 (dynein axonemal heavy chain 8)
- CCL2 (C-C motif chemokine ligand 2)
- CDIPT (CDP-diacylglycerol--inositol 3-phosphatidyltransferase)
- LY75 (lymphocyte antigen 75)
- TPI1 (triosephosphate isomerase 1)
- NOS2 (nitric oxide synthase 2)
- NME1-NME2 (NME1-NME2 readthrough)
- LCK (LCK proto-oncogene, Src family tyrosine kinase)
- MGAT4C (MGAT4 family member C)
- SMARCA4 (SWI/SNF related BAF chromatin remodeling complex subunit ATPase 4)
- SMARCA2 (SWI/SNF related BAF chromatin remodeling complex subunit ATPase 2)
- HLA-B (major histocompatibility complex, class I, B)
- MAPK1 (mitogen-activated protein kinase 1)
